Relations of Homo sapiens KRT25 in MSigDB transcription factor motif sets, through Pathway Commons

KRT25 has its expression controlled by BACH1; CEBPB; CEBPD; HNF1A; HOXA4; JUN; MSX1; MYB; MYOD1; NR1H4; PAX4; VSX1.